Organism: Homo sapiens
Source: Enrichr library Rare Diseases AutoRIF ARCHS4 Predictions
Set type: genes associated with a disease
Resource: https://amp.pharm.mssm.edu/geneshot/

Genes (200):
A2M, ABLIM3, AC013461.1, ACTA1, ACTN1, ACTN2, ADAMTS2, ADGRA2, AGL, AGT, ALDH4A1, ALPK2, ALPK3, AMBP, AMPD1, ANO6, APOBEC2, APOH, ASGR2, ATP2A1, ATP2A2, ATRN, C10orf71, C1R, C1S,
C4A, CA3, CACNA1S, CACNG1, CALML6, CALU, CASQ1, CAVIN1, CAVIN4, CCDC80, CD248, CFL2, CKAP4, CKM, CLIC4, COL12A1, COL15A1, COL16A1, COL1A1, COL3A1, COL5A1, COL5A2, COL6A1, COL6A2, COPZ2,
CORO6, CRAT, CRIM1, DCAF6, DDR2, DES, DHRS7C, EFEMP2, EHD2, EMILIN1, ENO3, F2, FBP2, FHL1, FILIP1L, FITM1, FKBP10, FN1, FNDC3B, FRMD6, FSTL1, FYCO1, GAS6, H6PD, HDLBP,
HEG1, HJV, HSPB2-C11orf52, HSPB6, ITGB1, ITIH2, ITIH3, JPH2, KIF13A, KIF1C, KLHL40, KLHL41, LAMA2, LAMB1, LAMB2, LAMC1, LDB3, LMNA, LMO7, LMOD2, LOX, LOXL2, LRP1, LRRC39, LTBP2,
MAP4, MRC2, MXRA8, MYADML2, MYBPC1, MYF6, MYH3, MYL1, MYL11, MYL9, MYLK2, MYO1C, MYOM1, MYOM3, MYOT, MYOZ1, MYPN, NDST1, NEB, NEK7, NFE2L1, NID1, NOMO1, NOMO2, OBSCN,
OPTN, OSMR, PACSIN3, PARVA, PDE4DIP, PDGFRB, PDLIM3, PERM1, PGAM2, PGM1, PLOD1, PPP1R3A, PPP1R3C, PRKACA, PROC, PXDC1, PXDN, PYGM, RBM24, RP11-766F14.2, RRBP1, RYR1, SCN4A, SEC23A, SEC61A1,
SERPIND1, SERPINF1, SERPINF2, SERPINH1, SETD7, SGCA, SH3PXD2A, SHISA4, SLC12A4, SLC20A2, SLC39A14, SLC39A7, SLN, SMTNL1, SMTNL2, SMYD1, SPARC, SPEG, SRL, STAC3, STBD1, STYXL2, SURF4, SVIL, SYNM,
SYNPO, SYPL2, TAGLN, TCAP, TCEA3, TEAD1, TF, TGFBR2, TIMP2, TNNC1, TNNC2, TNNI2, TNNT1, TNNT3, TPM2, TPM4, TRAM2, TRDN, TRIM54, TSPAN9, TTN, TXLNB, UNC45B, VASN, ZBTB47

Gene list: Trismus-pseudocamptodactyly syndrome
